FOLR3 (Homo sapiens): relations recorded in curated interaction databases

FOLR3 interacts with ANKRD11 (IntAct/BioGRID) [PMID 32296183]; FBXO2 (BioGRID) [PMID 33961781]; FOLR2 (BioGRID) [PMID 33961781]; RNF115 (BioGRID) [PMID 22315970]; TRIM68 (BioGRID) [PMID 33961781]; UBQLN1 (IntAct/BioGRID) [PMID 32296183].